# regulation of gastric acid secretion

Organism: Rattus norvegicus
Source: Gene Ontology annotations
Aspect: biological process
Evidence codes: IEA electronic annotation; ISO sequence orthology; ISS sequence or structural similarity

Any process that modulates the rate frequency or extent of gastric secretion. Gastric secretion is the regulated release of gastric acid (hydrochloric acid) by parietal or oxyntic cells during digestion.

Genes annotated directly (2):
- Kcnq1 (potassium voltage-gated channel subfamily Q member 1): involved in, ISS; ISO
- Hip1r (huntingtin interacting protein 1 related): involved in, IEA; ISO

Further genes annotated to more specific terms (5):
- Nmu (neuromedin U)
- Ptger3 (prostaglandin E receptor 3)
- Sct (secretin)
- Gpr39 (G protein-coupled receptor 39)
- Tff2 (trefoil factor 2)

Identifier: GO:0060453
Parent terms: is a regulation of digestive system process; is a regulation of secretion
Regulates: regulates gastric acid secretion
Child terms with annotated genes: negative regulation of gastric acid secretion (5); regulation of gastrin-induced gastric acid secretion (1)
